Organism: Mus musculus
Source: Rat Genome Database disease ontology annotations
Evidence codes: IMP mutant phenotype; ISO sequence orthology

Genes annotated directly (4):
- Btk (Bruton agammaglobulinemia tyrosine kinase): treatment, ISO PMID:22228807
- Fcgr3 (Fc receptor, IgG, low affinity III): treatment, ISO PMID:10762218
- Cx3cr1 (C-X3-C motif chemokine receptor 1): IMP PMID:23470165
- Cfd (complement factor D): ISO PMID:10605043

Disease: arthus reaction
A hypersensitivity reaction type III disease that is characterized by local vasculitis, has symptom pain, edema, hemorrhage, or necrosis, and has material basis in deposition of antigen-antibody immune complexes in vascular or serosal walls.
Identifier: DOID:1556
Synonyms: arthus phenomenon; arthus type urticaria
Parent terms: is a hypersensitivity reaction type III disease
